immunodeficiency 108
Homo sapiens, Alliance of Genome Resources disease annotations

A primary immunodeficiency disease that is characterized mainly by autoinflammation, often manifest as onset of recurrent episodes of abdominal pain associated with fever and elevated inflammatory markers around adolescence and that has material basis in homozygous mutation in the CEBPE gene on chromosome 14q11.

Identifier: DOID:0061077
Synonyms: IMD108; immunodeficiency-108 with autoinflammation; Pelger-Huet-like anomaly and episodic fever with abdominal pain
Parent terms: is a autosomal recessive disease; is a primary immunodeficiency disease; is a Fever; is a Abdominal Pain; is a leukocyte disease
Evidence codes: IAGP association of genotype and phenotype

Associated genes (1):
- CEBPE (CCAAT enhancer binding protein epsilon): implicated, IAGP
